Phenotype: G-protein beta/gamma-subunit complex binding
Species: Danio rerio
Database: ZFIN single-gene phenotypes, by affected structure or process
Description: Binding to a complex of G-protein beta/gamma subunits.
Identifier: GO:0031683
Parent terms: is a protein-containing complex binding
Aspect: molecular function

Genes whose perturbation gives this phenotype (1):
- necab2 (N-terminal EF-hand calcium binding protein 2): (increased occurrence) necab2<s4301/s4301> ZDB-PUB-220802-2
